Organism: Caenorhabditis elegans
Source: WormEnrichr library GO Biological Process 2018
Set type: genes annotated to a Gene Ontology biological process

Genes (34):
acy-1, acy-2, acy-3, acy-4, C24A8.6, dop-3, egl-30, fshr-1, goa-1, gpa-1, gpa-10, gpa-11, gpa-12, gpa-13, gpa-14, gpa-15, gpa-16, gpa-17, gpa-18, gpa-2, gpa-3, gpa-4, gpa-5, gpa-6, gpa-7,
gpa-8, gpa-9, gsa-1, lron-14, odr-3, pdfr-1, ser-2, ser-5, tyra-2

Gene set: adenylate cyclase-modulating G-protein coupled receptor signaling pathway (GO:0007188)
